AVL
Caenorhabditis elegans, Alliance of Genome Resources curated wild-type expression

Neuron class of one ring and ventral cord interneuron, few synapses.

Identifier: WBbt:0003843
Parent terms: is a interneuron; is a GABAergic neuron; is a motor neuron; is a head neuron; is a nerve ring neuron; part of ventral ganglion (ant)

Genes expressed here (39):
- alr-1 (Homeobox ARX homolog alr-1): (Nematoda Life Stage, immunohistochemistry) PMID:15790968
- ceh-100 (Homeobox domain-containing protein): (L4 larva Ce, expression assay) PMID:32814896
- ceh-21 (Homeobox protein ceh-21): (L4 larva Ce, in situ reporter) PMID:32814896
- ceh-30 (Homeobox protein ceh-30): (L4 larva Ce, in situ reporter) PMID:32814896
- ceh-38 (Homeobox protein ceh-38;One cut domain family member): (L4 larva Ce, in situ reporter) PMID:32814896
- ceh-39 (Homeobox protein ceh-39): (L4 larva Ce, in situ reporter) PMID:32814896
- ceh-41 (Homeobox domain-containing protein): (L4 larva Ce, in situ reporter) PMID:32814896
- ceh-44 (Homeobox protein cut-like ceh-44): (L4 larva Ce, expression assay) PMID:32814896
- ceh-48 (One cut domain family member): (L4 larva Ce, in situ reporter) PMID:32814896
- ceh-58 (Homeobox domain-containing protein): (L4 larva Ce, expression assay) PMID:32814896
- ceh-74 (Homeobox domain-containing protein): (L4 larva Ce, in situ reporter) PMID:32814896
- ceh-82 (Homeobox domain-containing protein): (L4 larva Ce, in situ reporter) PMID:32814896
- ceh-88 (Homeobox domain-containing protein): (L4 larva Ce, in situ reporter) PMID:32814896
- ceh-89 (Homeodomain-only protein): (L4 larva Ce, expression assay) PMID:32814896
- ckr-1 (G-protein coupled receptors family 1 profile domain-containing protein): (Nematoda Life Stage, in situ reporter) PMID:34766905
- cog-1 (Homeobox domain-containing protein): (L4 larva Ce, in situ reporter) PMID:32814896
- del-9 (DEgenerin Like): (Nematoda Life Stage, in situ reporter) PMID:36342909
- dop-4 (Dopamine receptor 4): (Nematoda Life Stage, in situ reporter) PMID:16001968
- egl-36 (Potassium voltage-gated channel protein egl-36): (Nematoda Life Stage, in situ reporter) PMID:9247271
- flp-22 (SPSAKWMRF-amide 3): (Nematoda Life Stage, in situ reporter) PMID:15236235
- glr-1 (Glutamate receptor 1): (Nematoda Life Stage, in situ reporter) PMID:33378642
- gpla-1 (Bursicon): (Nematoda Life Stage, in situ reporter) PMID:37409228; (Nematoda Life Stage, expression assay) PMID:35324425
- lad-2 (Ig-like domain-containing protein;Neuroglian): (Nematoda Life Stage, in situ reporter) PMID:33378642
- lgc-56 (Ligand-Gated ion Channel;Ligand-gated ion channel 50): (Nematoda Life Stage, in situ reporter) PMID:33378642
- lim-6 (LIM/homeobox protein lim-6): (L4 larva Ce, in situ reporter) PMID:32814896; (Nematoda Life Stage, in situ reporter) PMID:10068647; 1 more
- lin-41 (Protein lin-41): (Nematoda Life Stage, expression assay) PMID:35622497
- mab-5 (Homeobox protein mab-5): (Nematoda Life Stage, in situ reporter) PMID:35226663; (L4 larva Ce, in situ reporter) PMID:32814896
- nhr-67 (Nuclear hormone receptor family member nhr-67): (Nematoda Life Stage, in situ reporter) PMID:19641012
- nmr-1 (LITAF domain-containing protein): (Nematoda Life Stage, in situ reporter) PMID:33378642
- ser-2 (G-protein coupled receptors family 1 profile domain-containing protein;Tyramine receptor Ser-2): (Nematoda Life Stage, in situ reporter) PMID:33378642
- smp-1 (Sema domain-containing protein;Semaphorin-1A): (Nematoda Life Stage, in situ reporter) PMID:11959817
- snf-11 (Transporter): (Nematoda Life Stage, in situ reporter) PMID:15542610; (Nematoda Life Stage, in situ reporter) PMID:16641366; 2 more
- sng-1 (Synaptogyrin homolog 1): (Nematoda Life Stage, in situ reporter) PMID:21689733
- srd-32 (Serpentine receptor class delta-32): (Nematoda Life Stage, in situ reporter) PMID:29293491
- unc-25 (Glutamate decarboxylase;Glutamate decarboxylase 1): (Nematoda Life Stage, expression assay) PMID:8332190; (Nematoda Life Stage, expression assay) PMID:27740909; 3 more
- unc-46 (Lysosome-associated membrane glycoprotein 5): (Nematoda Life Stage, in situ reporter) PMID:27740909; (Nematoda Life Stage, in situ reporter) PMID:33378642
- unc-47 (Vesicular GABA transporter): (Nematoda Life Stage, in situ reporter) PMID:10414952; (Nematoda Life Stage, in situ reporter) PMID:9349821; 1 more
- zag-1 (Zinc finger E-box-binding homeobox protein zag-1): (Nematoda Life Stage, in situ reporter) PMID:30291162
- zfh-2 (Zinc Finger and Homeobox;Zinc finger homeobox protein 4;Zinc finger protein): (L4 larva Ce, expression assay) PMID:32814896
